positive regulation of anion channel activity
Homo sapiens, Gene Ontology annotations

Any process that activates or increases the frequency, rate or extent of anion channel activity.

Identifier: GO:1901529
Synonyms: up regulation of anion channel activity; up-regulation of anion channel activity; upregulation of anion channel activity
Parent terms: is a positive regulation of ion transmembrane transporter activity; is a positive regulation of anion transmembrane transport
Aspect: biological process
Evidence codes: IDA direct assay

Genes annotated directly (1):
- TCAF1 (TRPM8 channel associated factor 1): involved in, IDA PMID:25559186
